Hyperkeratotic Cutaneous Capillary-Venous Malformations Associated with Cerebral Capillary Malformations
Homo sapiens, Rat Genome Database disease ontology annotations

Identifier: DOID:9002924
Parent terms: is a Skin Abnormalities; is a Central Nervous System Vascular Malformations
Evidence codes: IAGP association of genotype and phenotype

Genes annotated directly (1):
- KRIT1 (KRIT1 ankyrin repeat containing): IAGP from ClinVar
